plasma membrane
Candida dubliniensis CD36, Gene Ontology annotations

The membrane surrounding a cell that separates the cell from its external environment. It consists of a phospholipid bilayer and associated proteins.

Identifier: GO:0005886
Synonyms: cell membrane; cellular membrane; cytoplasmic membrane; plasmalemma
Parent terms: is a membrane; part of cell periphery
Child terms with annotated genes: cytoplasmic side of plasma membrane (4); extrinsic component of plasma membrane (1); medial membrane band (1); plasma membrane region (12); plasma membrane protein complex (6)
Aspect: cellular component
Evidence codes: IEA electronic annotation

Genes annotated directly: located in, IEA (14):
RHO3 PMR1 AGE1 CD36_08190 CD36_28410 FMP45 FLC2 HOF1 ECM7 WSC1 CTR2 CD36_34460 HGT7 STE11

Further genes annotated to more specific terms (16):
- CDC24 (Rho family guanine nucleotide exchange factor)
- CDC42 (Rho family GTPase)
- CHC1 (clathrin heavy chain)
- CLC1 (Clc1p)
- FTH1 (Fth1p)
- FTH2 (Fth2p)
- FTR2 (Ftr2p)
- GPA2 (guanine nucleotide-binding protein subunit alpha)
- GSC1 (1,3-beta-glucan synthase)
- MYO5 (myosin 5)
- PTR22 (Ptr22p)
- RGD1 (Rgd1p)
- SLM2 (phosphatidylinositol 4,5-bisphosphate-binding protein)
- SSO2 (syntaxin)
- STE3 (Ste3p)
- YPT31 (Rab family GTPase)
